# MELAS syndrome

Organism: Mus musculus
Source: Alliance of Genome Resources disease annotations
Evidence codes: IEA electronic annotation; TAS traceable author statement

A mitochondrial encephalomyopathy that is characterized by mitochondrial myopathy, encephalopathy, lactic acidosis, and stroke-like episodes, has symptom myalgia, motor weakness, headaches, seizures, and stroke-like episodes with acute hemiparesis and severe headaches, and develops_from mutation in mitochondrial genes including MT-TL1, which encodes tRNA proteins.

Associated genes (5):
- Mrm2 (mitochondrial rRNA methyltransferase 2): implicated via orthology, IEA based on MRM2 (Sce)
- mt-Co3 (cytochrome c oxidase III, mitochondrial): implicated via orthology, IEA based on MT-CO3 (Hsa)
- mt-Nd1 (NADH dehydrogenase 1, mitochondrial): implicated via orthology, IEA based on MT-ND1 (Hsa)
- mt-Nd5 (NADH dehydrogenase 5, mitochondrial): implicated via orthology, IEA based on MT-ND5 (Hsa)
- mt-Tl1 (tRNA leucine 1, mitochondrial): implicated, TAS (mt-Tl1<m1Jiha>) PMID:35998911

Identifier: DOID:3687
Synonyms: JUVENILE MYOPATHY, ENCEPHALOPATHY, LACTIC ACIDOSIS AND STROKE; MELAS; mitochondrial encephalomyopathy, lactic acidosis, and stroke-like episodes; Mitochondrial Myopathy, Encephalopathy, Lactic Acidosis, And Stroke-Like Episodes; mitochondrial myopathy-encephalopathy-lactic acidosis-stroke; mitochondrial myopathy, lactic acidosis, stroke-like episode
Parent terms: is a brain small vessel disease; is a syndrome; is a mitochondrial encephalomyopathy; is a Metabolic Brain Diseases, Inborn
